Organism: Gallus gallus
Source: miEAA, GO Annotations indirect mature

microRNAs (1):
- gga-miR-365-3p

microRNA set: histone deacetylase activity (GO:0004407)
